# isovaleric acidemia

Organism: Drosophila melanogaster
Source: Alliance of Genome Resources disease annotations
Evidence codes: IEA electronic annotation

An organic acidemia that disrupts or prevents normal metabolism of the branched-chain amino acid leucine.

Associated genes (1):
- CG6638 (uncharacterized protein): implicated via orthology, IEA based on IVD (Hsa) | implicated, CEA (TI{KozakGAL4}Ivd<CR70183-KO-kG4>) PMID:38416643

Identifier: DOID:14753
Synonyms: isovaleric acid CoA dehydrogenase deficiency; isovaleric acidemia, type I; Isovaleric Acidemia, Type II; Isovaleric Acidemia, Type III; isovaleric aciduria; Isovaleryl CoA carboxylase deficiency
Parent terms: is a organic acidemia; is a amino acid metabolic disorder
